Cell type: Luminal cells, Prostate
Species: Homo sapiens
Database: singleCellBase
Subtypes: Type 1 luminal cell; Type 2 luminal cells; Type 3 luminal cells
Papers: Single-cell RNA-Seq analysis identifies a putative epithelial stem cell population in Human primary prostate cells in monolayer and organoid culture conditions | Identification of a distinct luminal subgroup diagnosing and stratifying early stage prostate cancer by tissue-based single-cell RNA sequencing
Tissue: Prostate

Markers, PMID 31317052 (7):
- KLK3 (kallikrein related peptidase 3)
- BMPR1A (bone morphogenetic protein receptor type 1A)
- AR (androgen receptor)
- KRT8 (keratin 8)
- ACP3 (acid phosphatase 3)
- KLK11 (kallikrein related peptidase 11)
- KRT18 (keratin 18)

Markers, PMID 33032611 (4):
KLK4 KRT8 SLC45A3 KRT18

Markers, PMID 33032611 (3):
- CP (ceruloplasmin)
- KRT8 (keratin 8)
- KRT18 (keratin 18)

Markers, PMID 33032611 (4):
- B4GALT1 (beta-1,4-galactosyltransferase 1)
- KRT8 (keratin 8)
- IFI6 (interferon alpha inducible protein 6)
- KRT18 (keratin 18)
